Transcription factor: ZNF91 (zinc finger protein 91)
Species: Homo sapiens
Database: ChEA3 tissue library, ovary
Content: genes co-expressed with the factor in samples of this tissue

Co-expressed genes (300):
ZNF254, ZNF681, ZNF148, PLCG2, ARHGAP5, ZNF737, ZNF33A, ZNF43, RP11-255H23.2, PHIP, BIRC6, ZNF680, ZNF543, BNIP3P8, ZNF117, KLHL24, BNIP3P40, PPP1R9A, ZNF626, ATF7IP, ZBTB44, ZNF493, ZNF518A, ZNF292, ZBTB41,
PCMTD2, LPP, ZNF322, ZNF730, ZNF708, ZNF800, ALG10B, ZNF107, GLRX5, RICTOR, SMAD2, EXOC4, SH3YL1, THADA, KCTD12, REST, IRF2BP2, FGD4, RIMBP3C, PATJ, FZD3, RO60, ZNF770, AP000769.1, AFTPH,
PHC3, TBL1XR1, MKLN1, DDX6, TMEM106B, ZNF253, TIA1, PCMTD1, NRSN1, ERBB4, SP3, PRKCI, ZBTB10, AVL9, ZNF506, PNRC1, ZMYM2, CREB1, GTF2I, KMT2C, MAN1A2, RP11-255H23.5, SCAI, RAB22A, ZNF451,
VPS13C, FEM1B, KANSL1L, NDUFB4P6, ZFX, TC2N, UBN2, INO80D, SACK1A, ATM, SESN3, ZNF354B, POU2F1, ZKSCAN1, ZNF93, ZNF644, ZNF250, ZNF98, SFT2D2, HIPK3, BNIP3P22, SSPN, RIF1, KCND2, RPL7L1P2,
SNX13, AKAP9, PLXDC2, STEAP2, HEATR5A, ESR1, MOB1A, ZBTB20, VN1R85P, MSLN, TM9SF2, STON2, ZNF564, PIAS2, SERP1, DIPK2A, MFN1, DCUN1D1, KLK7, UBR2, CTNNB1, KRIT1, PPEF2, HBP1, AHR,
ZNF808, CEP68, PPM1A, ZNF678, CREBRF, CP, RBM12B, MBOAT1, ZBTB37, HSPE1P11, SUCO, TMEM260, MAP3K1, HSPE1P13, EPM2AIP1, LIFR, SPAST, KIDINS220, ZBED6, ZNF525, ZNF709, ADD3, DMXL1, KDM6A, RALGAPA1,
ZMYM4, PLLP, ZNF252P, MTND2P2, AC003989.3, OR2X1P, PEX1, SYNE2, ZNF623, PREPL, SUGT1, DENND11, EPC1, FRMD4B, RPL18A, RP11-705C15.2, MGA, ZFP62, CHL1, ZNF627, DSG2, FNBP1L, SLC5A3, ADNP, AHNAK,
CLOCK, AC104058.1, HAPSTR1, MTND5P26, FAM110C, ZNF24, PPP4R3B, RP11-255E6.5, SKIL, ZNF441, SPG11, DENND4C, PPP4R2, PBX1, LRBA, VCPIP1, RP11-241F15.3, PTPN4, XIAP, RNF152, FNIP1, ZNF124, DNAJC10, BICD1, TP53INP1,
PIK3CA, ZNF426, KDM3B, YIPF4, ANKIB1, CTD-2245F17.3, PBRM1, LMBRD2, RP11-629O1.3, IQGAP1, ZYG11B, FBXL4, FAM8A1, GOLM2, WASL, LIN7C, SLC35A3, RP11-580P21.1, SF3B1, PUS7L, CXADR, CARF, MON2, XPO1, FBXO21,
ITGB8, ZNF443, ARL5A, DENND1B, CAND1, SLC30A6, APPL1, RP11-211A18.1, BMPR1A, ZNF33B, ATXN7L3B, BMPR2, TCP11L2, RSBN1L, HNRNPLL, DPY19L4, SETX, ZNF138, THUMPD1, DYRK2, RLIM, ASH1L, MYO5C, LMBR1, RP5-1050K3.3,
EIF2AK2, HOMER2, OXR1, OMA1, DTX3L, SYAP1, THNSL1, CCNT2, ZC3H11A, ZNF704, SCAF11, LONP2, BRWD1, GOLGB1, ATP2B4, ZNF208, TMTC4, HECTD1, TOR1AIP2, RP11-301M17.2, VPS13D, PPP1CB, ENPP4, NRIP1, ABHD16A,
SLC35A5, ZNF268, MGAT4A, BNIP3P25, FBXL3, RP11-277I20.2, ZNF37A, GABPA, DOP1A, RAB11FIP2, UBE3A, RP11-311B14.1, ATL2, MYO9A, BAZ2B, RP11-201O14.1, RBBP4, RBAK, PARP14, MTATP6P19, NCKAP1, ZNF100, STK38L, TMEM33, BEND7
